Organism: Mus musculus
Source: MSigDB 2026.2.Mm, Mammalian Phenotype Ontology

Members (5):
- Cebpb (CCAAT/enhancer binding protein beta)
- Pip (prolactin induced protein)
- Top3b (topoisomerase (DNA) III beta)
- Atp2b4 (ATPase, Ca++ transporting, plasma membrane 4)
- Traf3ip2 (TRAF3 interacting protein 2)

Set: MP_ABNORMAL_SUBMANDIBULAR_LYMPH_NODE_MORPHOLOGY
any structural anomaly of the lymph nodes located below the mandible in the submandibular triangle that collect lymph from the cheeks, the lateral aspects of the nose, upper lip, lateral parts of the lower lip, gums and the anterior tongue; they also receive lymph from the submental and facial lymph nodes
Exact source: MP:0009627
